Organism: Mus musculus
Source: UniBind robust binding sites (part 3 of 4)
Method: ChIP-seq peaks with a well-placed motif match, within 1000 bases of a transcription start site; from most of the collection's experiments

Genes with a site, most supported first, continued:
ENSMUSG00000105115, C030037D09Rik, Dgke, Utp18, Mbtd1, Nme1, Nme1-nme2, Phb1, ENSMUSG00000085578, Mir152, Psmb3, Lasp1, Gm11939, Gm52966, Krt13, Coa3, Cntd1, ENSMUSG00000076227, ENSMUSG00000082478, G6pc1, Gm52986, 4930417O22Rik, Gm25337, ENSMUSG00000086283, Taco1,
ENSMUSG00000085255, Strada, Ddx42, Ccdc47, Cep95, Ddx5, Cep112, ENSMUSG00000082544, Axin2, E030025P04Rik, Map2k6, ENSMUSG00000085985, Sphk1, Sphkos, Ndufaf8, Hgs, Arl16, Mcrip1, Npb, Cybc1, Zfp750, Ncoa1, Mfsd2b, ENSMUSG00000112723, Slc7a15,
Matn3, Gm36495, Gm48291, Cpsf3, Gm25821, Iah1, Cys1, ENSMUSG00000113745, Adi1, Sh3yl1, Acp1, Dld, Dus4l, Cog5, Ahr, Agr2, Etv1, ENSMUSG00000114166, Stxbp6, Gm47553, Gm6218, ENSMUSG00000096214, Cfl2, ENSMUSG00000093300, Mbip,
Sfta3, Nkx2-1, Gm22973, ENSMUSG00000113233, Dnaaf2, Klhdc2, Nemf, ENSMUSG00000099250, ENSMUSG00000105145, ENSMUSG00000105398, Cdkl1, ENSMUSG00000020992, ENSMUSG00000113302, ENSMUSG00000106138, Gm26709, Six4, Dbpht2, Gm39473, Syne2, Rab15, Plek2, Plekhh1, 9430078K24Rik, Gm47752, 1700052I22Rik,
Map3k9, ENSMUSG00000113303, Zfyve1, Psen1, Numb, Gm38355, Zc2hc1c, Gpatch2l, Ahsa1, Vipas39, ENSMUSG00000106561, Gm48873, Gm18619, Gtf2a1, 3300002A11Rik, Gm48585, ENSMUSG00000113134, Golga5, Lyset, Moap1, Serpina3m, Gm47650, Gm47980, DQ267102, ENSMUSG00000113361,
ENSMUSG00000097081, Tmem179, Tex22, ENSMUSG00000113633, ENSMUSG00000096107, Net1, Gm48257, Gm48262, ENSMUSG00000113543, Zmynd11, Ggps1, Arid4b, ENSMUSG00000089624, B230303A05Rik, Cdk13, ENSMUSG00000113496, H3c10, ENSMUSG00000105839, H2bc12, H2ac12, ENSMUSG00000104608, H4c9, Gm48356, H1f6, H4c2,
ENSMUSG00000075029, H1f1, Gmnn, Mrs2, Prl6a1, ENSMUSG00000086144, Ripk1, Serpinb6a, Gm48626, Ppp1r3g, Gm29458, ENSMUSG00000100022, Riok1, Cage1, ENSMUSG00000114491, Gm22157, ENSMUSG00000100071, Gm2233, Fam8a1, Nup153, Gm22806, Gadd45g, ENSMUSG00000113737, 9530014B07Rik, ENSMUSG00000110477,
Slc25a48, 1700066J03Rik, Idnk, Gm48295, Rmi1, Naa35, Gm47585, Gm47123, Gm49230, Zfp595, Zfp459, Gm17108, Sdha, Ccdc127, Gm5626, Gm29318, Gm46388, Cetn3, ENSMUSG00000097793, Gm19139, Fam151b, Gm47210, Tbca, Poc5, ENSMUSG00000114425,
Gm48070, Gm18134, Rad17, ENSMUSG00000052293, ENSMUSG00000078941, Adamts6, Dimt1, Gm48457, Zswim6, Pde4d, Setd9-ps, Gm15324, Il6st, Ddx4, Slc38a9, Ndufs4, Gm18945, 4833420G17Rik, Fam107a, Gm49355, Rpl15, Nkiras1, Mir3075, Prkcd, ENSMUSG00000114553,
Stimate, Sh3bp5, Ankrd28, Dph3, Ncoa4, ENSMUSG00000115745, Gm49202, Gm17110, A930038B10Rik, Gm37257, ENSMUSG00000115410, Wdhd1, Socs4, Gm49150, Parp2, Rpph1, Or6s1, Vmn2r-ps111, Vmn2r-ps110, Rnase13, Hnrnpc, Tox4, Rab2b, Trdv4, ENSMUSG00000089469,
Trdd2, Gm43304, Prmt5, Haus4, Psmb5, Homez, Rabggta, Dhrs1, Nop9, Mcpt8, Tnfrsf19, Scara5, Esco2, Bnip3l, ENSMUSG00000114697, ENSMUSG00000114316, Lgi3, Gm49295, Lrch1, Slc25a30, Rgcc, Gm9275, Pibf1, Dis3, ENSMUSG00000115366,
Rbm26, Gm48937, Spry2, Dnajc3, Tm9sf2, Ugt3a1, Mtmr12, Dap, Gm49296, Gm49077, Gm19236, Med30, Taf2, Tbc1d31, Sack1a, Atad2, ENSMUSG00000115576, ENSMUSG00000084485, Ndufb9, Zfp572, Lratd2, ENSMUSG00000097493, ENSMUSG00000099295, Trappc9, Psca,
ENSMUSG00000089396, ENSMUSG00000115332, Parp10, ENSMUSG00000115946, Scx, Gm49413, Txn2, Enthd1, Gm31462, Xpnpep3, St13, Ep300, ENSMUSG00000103520, Aco2, Phf5a, Gm49502, Gm49419, Cyp2d36-ps, Mir3080, ENSMUSG00000116338, ENSMUSG00000075511, ENSMUSG00000049414, Pnpla3, Mir6392, Hdac10,
Mapk12, Cpne8, Gm17546, Slc48a1, Or11m3, Fkbp11, Kmt2d, Rhebl1, 4930578M01Rik, Tuba1c, ENSMUSG00000096448, Gpd1, Tmt1a2, Methig1, Gm27209, Cela1, Acvrl1, Mir6962, Krt75, Krt5, ENSMUSG00000088286, Sp1, ENSMUSG00000084304, Dnaja3, Glyr1,
Ubn1, Ppl, Pmm2, Tmem186, Carhsp1, Hapstr1, Snx29, Abcc1, Fgd4, Mapk1, Ube2l3, Snap29, Pi4ka, Dgcr8, Comt, Cdc45, Ufd1, Magef1, 2510009E07Rik, Tra2b, Gm41434, Atp13a4, Gm26569, 9030404E10Rik, Lrrc15,
Lsg1, ENSMUSG00000116617, Meltf, Bex6, Iqcg, Slc12a8, Mylk, Slc49a4, Hspbap1, Ildr1, Gm15575, Tigit, Naa50, Cfap44, Cd200, BC016579, Trmt10c, Gm15840, Nit2, Filip1l, Gm49587, Usp25, E330011O21Rik, Gm10791, Gm49226,
Adamts5, Hemk2, Rwdd2b, ENSMUSG00000055972, Tiam1, Runx1, Vps26c, Mx2, A630089N07Rik, ENSMUSG00000116868, Ccr6, Mpc1, Prr18, Phf10, Prdm9, Lix1, Fpr2, Fpr3, Zfp53, Gm7805, Gm49092, Pkmyt1, Flywch1, Gm16275, Prss30,
Abca3, Pkd1, Msrb1, Ift140, Cramp1, Jmjd8, Rab11fip3, Hba-ps4, Dusp1, Gm49773, Smim29, ENSMUSG00000116884, Ilrun, ENSMUSG00000088022, ENSMUSG00000117084, Srpk1, ENSMUSG00000117080, Ppil1, Gm50068, Dnah8, Gm50249, Slc37a1, ENSMUSG00000118295, Akap8l, Zfp763,
Angptl4, H2-Ab1, Hspa1l, Hspa1a, Clic1, ENSMUSG00000096022, Csnk2b, Bag6, Lta, H2-Q4, ENSMUSG00000079505, Vars2, Mdc1, Mir1894, ENSMUSG00000092368, ENSMUSG00000092239, Cenpq, Mmut, ENSMUSG00000117011, 1700071M16Rik, Tmem151b, F630040K05Rik, Rsph9, Pex39, AI661453,
Cimip3, Gm25201, Efhb, Gm6919, Sgo1, Sult1c2, Mpnd, Dus3l, Khsrp, Washc1, 1700016K05Rik, Dlgap1, Gm49902, Myl12a, Clip4, Lclat1, Gm50020, Rasgrp3, Slc8a1, Gm19696, Gm49979, Srbd1, Prkce, Ston1, ENSMUSG00000088591,
Epc1, ENSMUSG00000117359, Gm18763, Abhd3, 4930563E18Rik, Riok3, Lama3, Gm29200, Impact, Aqp4, B4galt6, Trappc8, Mapre2, Zscan30, Ino80c, Galnt1, Slc25a46, ENSMUSG00000092124, Gm5969, Srp19, Sil1, Gm50149, Cystm1, Slc4a9, Slc35a4,
Apbb3, Cd14, Gm15333, Ppp2r2b, Dpysl3, Scgb3a2, Dcp2, Cdo1, Srfbp1, Gm19466, Csnk1g3, 2210409D07Rik, Grpel2, 1500015A07Rik, Apcdd1, Gm50128, Malt1, Mppe1, Ptpn2, Cep192, 4930549G23Rik, Rnmt, Mims1, Gm17943, 9030625G05Rik,
Pias2, Haus1, F830208F22Rik, Gm18978, Slc66a2, ENSMUSG00000117888, Cyb5a, Gm23859, Gm50434, Mir6985, Gm21844, Ctsf, Kat5, Neat1, Gpr137, Bad, Wdr74, Stx5a, Eef1g, Scgb1a1, Sdhaf2, Cpsf7, Prpf19, AW112010, ENSMUSG00000117711,
Nmrk1, Anxa1, C730002L08Rik, Spata6l, Gm50112, Kif11, ENSMUSG00000089397, Exoc6, Cyp2c72-ps, Sorbs1, Tm9sf3, Pik3ap1, R3hcc1l, Slc25a28, Cutc, Cox15, Dnmbp, Scd1, Sec31b, Sema4g, Nfkb2, Wbp1l, Pdcd11, Atp5mk, Sh3pxd2a,
Gsto2, ENSMUSG00000118003, ENSMUSG00000117768, ENSMUSG00000097636, 4833407H14Rik, Gm50186, Gpam, ENSMUSG00000118099, Gm50270, ENSMUSG00000118178, 1810035K13Rik, Spmip5, Eno4, Gm50440, ENSMUSG00000043623, Fam204a, Gm13184, Fam107b, Bend7, ENSMUSG00000081005, Sec61a2, ENSMUSG00000085818, Upf2, Mindy3, Pter,
Cubn, Gm13347, Gm13346, Hnmt, Gm13415, Tor4a, Cysrt1, Notch1, Surf6, Slc2a6, Rxra, Ralgds, Pkn3, Kyat1, ENSMUSG00000105537, Dolpp1, Asb6, Exosc2, Ak1, Phf19, Cntrl, Gsn, ENSMUSG00000087187, Rc3h2, Mir181a-2,
Gm16523, Gm13467, Gm13481, Acvr2a, Rprm, Gpd2, ENSMUSG00000054181, Wdsub1, Rbms1, ENSMUSG00000085029, B3galt1, Gm38377, Gm13633, Metap1d, Itga6, Gm26408, Wipf1, Hoxd1, Hnrnpa3, Gm24574, Gm22652, Gm13684, Tmx2, Gm28635, Slc43a1,
Cnot12, Or5w17, Or5d37, Ptprj, Fnbp4, Pacsin3, Cd59a, Them7, Ccdc34, Mir674, 4930412B13Rik, Gm36979, Gm29233, Eif2ak4, Bmf, Ccdc9b, Dnajc17, Zfyve19, Ppp1r14d, Oip5os1, Gm28042, ENSMUSG00000087458, Jmjd7, Capn3, Ccndbp1,
Gm14019, Ctdspl2, Dut, Cops2, Galk2, Fgf7, Kcnip3, Gm14027, Gm14281, 5330413P13Rik, Fermt1, Btbd3, Sptlc3, Kif16b, Rps13-ps6, Gm5535, Gm11759, Insm1, Ralgapa2, Cst3, Gm23598, Gins1, Rbck1, Gm14164, 1700003F12Rik,
Ahcy, ENSMUSG00000109877, 2310005A03Rik, Gdf5, Rbm39, Ndrg3, Mroh8, Nnat, Gm23925, Sack1d, Lpin3, Gm16751, Chd6, Gm45447, Gm25881, Wfdc11, Dnttip1, Slc35h1, Ube2v1, ENSMUSG00000080415, Gm11011, ENSMUSG00000084013, Bcas1, Bmp7, ENSMUSG00000087382,
Vapb, ENSMUSG00000082641, Rps21, Mir3091, Dido1, Ptk6, Slc2a4rg-ps, Dnajc5, ENSMUSG00000077829, ENSMUSG00000088004, Slc10a5, Gm38303, Lrrcc1, Rbis, Ythdf3, Gm43834, Dnajc5b, Mir3092, ENSMUSG00000085702, Actrt3, Gpr160, Spry1, Gm42922, Gm5148, ENSMUSG00000105359,
Intu, Gm37261, ENSMUSG00000065070, Gm38000, ENSMUSG00000085174, Nhlrc3, Proser1, Gm17951, ENSMUSG00000104586, Gm24382, A330015K06Rik, 4931440P22Rik, Mir16-2, Bche, 4930565D16Rik, ENSMUSG00000089077, Gm27811, Snord73b, Cd1d1, Gm18403, Fcrl1, Gm19439, Iqgap3, ENSMUSG00000103304, Rab25,
Rxfp4, Gm43714, Dcst2, Shc1, Dennd4b, S100a14, Gm4202, Gm24481, Gm22577, Cgn, ENSMUSG00000084058, Pogz, Selenbp1, Adamtsl4, Ciart, Gm43554, ENSMUSG00000093507, Polr3gl, Pdzk1, 4930442L01Rik, ENSMUSG00000081919, Spag17, Gm43463, ENSMUSG00000083546, Vangl1,
ENSMUSG00000089916, Gm42679, ENSMUSG00000088016, ENSMUSG00000106063, Mov10, ENSMUSG00000104835, Ovgp1, Chia1, Or11i1, Prok1, Ampd2, Tmem167b, Gm43097, Vcam1, ENSMUSG00000104607, 1700061I17Rik, ENSMUSG00000104902, Gm43607, Gm43568, Fabp2, ENSMUSG00000105784, ENSMUSG00000104670, Gm43005, ENSMUSG00000086679, Gm42514,
Egf, Ostc, Papss1, ENSMUSG00000106230, ENSMUSG00000106130, Slc39a8, Ppp3ca, Gm4861, Ddit4l, H2az1, ENSMUSG00000105676, 1110002E22Rik, Adh4, Gm43724, Eif4e, Mir1956, Pdlim5, Selenof, ENSMUSG00000064960, ENSMUSG00000084343, ENSMUSG00000099114, ENSMUSG00000106024, Lrrc40, Gm43362, Lrrc7,
Cyp7a1, Nsmaf, Gm11801, Ndufaf6, Trp53inp1, Dpy19l4, ENSMUSG00000084518, Mms22l, ENSMUSG00000087049, Mdn1, ENSMUSG00000081592, Slc35a1, Rigi, Chmp5, Dnajb5, Atosb, Ca9, Gm12492, ENSMUSG00000085876, Gm22247, Coro2a, Acnat1, Toporsl, Abca1, Lexis1,
Slc44a1, ENSMUSG00000081504, Gm12506, Gm22300, ENSMUSG00000086470, ENSMUSG00000083239, Mup2, ENSMUSG00000073840, Mup16, Mup18, ENSMUSG00000083304, Gm12910, Zfp37, Bspry, Rgs3, Tle1, C630043F03Rik, Rasef, ENSMUSG00000081890, ENSMUSG00000092661, Gm5860, Gm11264, Gm11266, Psip1, Gm25899,
Klhl9, Gm26566, Gm49890, Wincr1, Gm12610, Gm12608, ENSMUSG00000098669, Hook1, 9530080O11Rik, Ttc22, Echdc2, Zfyve9, Txndc12, Kti12, Cdkn2c, Stil, Ipp, ENSMUSG00000094405, Eri3, Dmap1, Trit1, Mycbp, Cdca8, Airim, Mrps15,
Stk40, Gjb3, Gjb4, Gjb5, Yars1, S100pbp, Nhsl3, Tinagl1, Smpdl3b, ENSMUSG00000089298, Tmem222, Wdtc1, Nudc, Pigv, Dhdds, Trim63, Pafah2, Mtfr1l, Stpg1, ENSMUSG00000066178, ENSMUSG00000082711, Kdm1a, Rap1gap, Ddost, Gm13030,
ENSMUSG00000093180, ENSMUSG00000048406, Rsc1a1, Gm13052, Aadacl4fm4, Exosc10, Gm13065, ENSMUSG00000082429, Plekhn1, Noc2l, Krit1, ENSMUSG00000105864, Steap2, Slc25a40, Gm42686, Abcb1b, Gm5106, ENSMUSG00000078183, Gm43519, Phtf2, Tmem60, Orc5, 6030443J06Rik, ENSMUSG00000096832, Tomm7,
ENSMUSG00000095205, Snhg26, Nub1, Gm43141, Gm43611, Gm26608, Ube3c, Tyms, Hadha, Hadhb, ENSMUSG00000085099, Mpv17, Slc4a1ap, Supt7l, Mrpl33, Gm10463, Rnf4, Lrpap1, Trmt44, Ablim2, Hs3st1, Gm43020, Gm42555, Gm42966, Tapt1,
Gm42984, ENSMUSG00000095857, Dhx15, 9230114K14Rik, Zcchc4, Tbc1d19, Gm43775, Gm43790, Limch1, Usp46, Gm15982, Pdgfra, ENSMUSG00000072852, Hopx, Gm34648, Uba6, Ugt2b34, Gm7048, Cox18, Ankrd17, Cxcl2, Rchy1, Odaph, Cdkl2, Fam47e,
Ccng2, Gm33370, Gm33100, Gm11111, Cops4, ENSMUSG00000087786, 4930429D17Rik, Spp1, Gm43423, Glmn, Rpap2, Pigg, Gm43081, Pole, Pxmp2, Gm27004, Sgsm1, Gm43336, Kctd10, Ube3b, Pla2g1b, Gm3786, Wsb2, ENSMUSG00000089248, Oas1f,
Rpl6, Gm26205, Sh2b3, P2rx7, Gm10064, Orai1, ENSMUSG00000106555, ENSMUSG00000080836, Rhof, Snrnp35, Ran, Chchd2, Tmem248, Gm6598, ENSMUSG00000104987, Ccl26, ENSMUSG00000081228, ENSMUSG00000029720, Fbxo24, Lrch4, ENSMUSG00000089783, Gm43645, Zfp68, Gm42504, Cyp3a11,
Gm25091, Cdx2, Gm43460, Gm43461, ENSMUSG00000106764, N4bp2l2, Ppp1r9a, Pon3, Gm43962, Cav2, Aass, C130093G08Rik, Impdh1, ENSMUSG00000087846, Zc3hc1, Gm37728, Gm43154, ENSMUSG00000087356, Atp6v0a4, Epha1, 2010310C07Rik, Gsdme, Osbpl3, ENSMUSG00000098536, ENSMUSG00000098749,
ENSMUSG00000099068, Gm29430, ENSMUSG00000102373, ENSMUSG00000086946, Fkbp9, ENSMUSG00000092903, Tigd2, Gadd45a, E230016M11Rik, Rpia, Kdm3a, 4933431G14Rik, Gm45051, Rnf181, Gm20536, ENSMUSG00000072999, Tcf7l1, Suclg1, Gm15864, Dctn1, Slc4a5, Gm21284, Exoc6b, Timcc, A430078I02Rik,
Gm44152, Nfu1, Cnbp, ENSMUSG00000107798, Rab7, Gm44170, Sec61a1, Gm44430, ENSMUSG00000060416, ENSMUSG00000107397, Xpc, Lsm3, Gm44249, ENSMUSG00000097462, Mitf, Gm20705, ENSMUSG00000107558, Gm44439, Rad18, Ogg1, Gm15492, Atg7, Gm17482, ENSMUSG00000098477, Mir7660,
Mbd4, Ift122, Zfp637, Gm43863, Rasgef1a, Gm44260, Bid, Mlf2, 4930417O13Rik, ENSMUSG00000101162, Foxm1, Rhno1, Fkbp4, Gm8724, ENSMUSG00000107946, Gm15987, ENSMUSG00000098359, Clec12a, Smim10l1, Gm43982, Gm17089, ENSMUSG00000107728, Erp27, ENSMUSG00000108147, Slco1a5,
Gm44086, Bmal2, ENSMUSG00000107793, Gm29708, Tsen34, Mboat7, Rps9, Gm15931, Ppp1r12c, Ptprh, Tmem238, Nlrp4c, Zfp787, Zfp329, Rps5, Tmem160, Gm29443, Arhgap35, Psg16, Opa3, Fosb, Clptm1, Gm44658, Gm16184, Pvr,
Rpl7a-ps8, ENSMUSG00000108567, Gm15465, Arhgef1, Pafah1b3, ENSMUSG00000108518, ENSMUSG00000076445, ENSMUSG00000090467, Zfp59, Timm50, Pak4, Zfp82, Prodh2, Gapdhs, Wtip, Pdcd2l, Garre1, Zfp536, Gm17102, Prr12, 0610005C13Rik, Tph1, Csrp3, Gas2, Herc2,
Gm34121, Gm44936, Gm45052, Gm44719, Mir6416, Gm45212, Selenos, Gm45081, Gm10974, ENSMUSG00000109039, B130024G19Rik, ENSMUSG00000108427, Gm5335, Chd2, ENSMUSG00000089391, AU020206, ENSMUSG00000108460, Gm44851, Platr32, ENSMUSG00000109194, Gm45088, Efl1, Saxo2, Gm44993, Eed,
E230029C05Rik, Gm45220, Usp35, Kctd21, B3gnt6, Uvrag, Gm45185, Snord15a, Pold3, Rnf121, Trim68, Gm45527, Or52f1-ps1, Apbb1, Or2d3b, Or5p66, Snora3, Gm24888, ENSMUSG00000105232, Dennd2b, Sbf2, Gm45155, Gm44652, Igsf6, Scnn1g,
Gga2, Ubfd1, Ears2, Gm44856, Taok2, Mylpf, Tbc1d10b, Zfp553, Gm44729, Zfp747, Tial1, Cdcp3, Gm44625, Gm18600, Chst15, Gm44893, 4930483O08Rik, Ptpre, Mgmt, Gm18258, BC024386, Ano9, Taldo1, ENSMUSG00000101360, Dhcr7,
Mcoln1, Camsap3, Map2k7, Gm49320, Gm33326, Spaca7, ENSMUSG00000097421, Gm15348, Grtp1, ENSMUSG00000099338, Mcph1, Alg11, Smim19, Slc20a2, Polb, Gm45555, Gpat4, ENSMUSG00000103925, Nsd3, Lsm1, Bag4, Gm45411, Gm45307, Gm45817, Gm39157,
Eri1, Gm35520, Fat1, ENSMUSG00000110409, Gm45458, Ccdc110, Acsl1, Cenpu, Trappc11, Dctd, ENSMUSG00000109899, Gm45358, Gm45356, 1700001D01Rik, Anxa10, Gm45513, 1700125H03Rik, Slc25a42, Pde4c, Arrdc2, Myo9b, Haus8, Mvb12a, ENSMUSG00000084610, Otud4,
Gm27048, Noazfp, Tbc1d9, ENSMUSG00000074228, Dnajb1, Ptger1, Gm50464, G430095P16Rik, Calr, ENSMUSG00000087685, Gcdh, ENSMUSG00000110386, 4921524J17Rik, 1700051O22Rik, Gpt2, Heatr3, ENSMUSG00000055968, Mir7071, Gm45496, Irx3, ENSMUSG00000046413, Irx5, Ces1d, Ces1e, Slc12a3,
Gm15889, 4930513N10Rik, Gm45725, Lrrc36, Cdh1, Cog8, Nip7, Nfat5, Ddx19b, Clec18a, ENSMUSG00000076382, Bcar1, Gm22827, 1700030J22Rik, Gcsh, Gm20694, Gan, ENSMUSG00000110494, Usp10, ENSMUSG00000092329, ENSMUSG00000098109, Chmp1a, Spata33, Tcf25, Gm10722,
Casp4, Gm48674, Mmp13, Gm20416, Fam76b, 1700019J19Rik, Cwc15, Kdm4d, Gm47154, Vstm5, Med17, Angptl6, Smarca4, Kank2, Rpl15-ps3, ENSMUSG00000110759, Dpy19l1, Gm47772, ENSMUSG00000111468, Arhgap32, Gm27163, Or8n1-ps1, Mir100hg, Sc5d, Usp2,
Nlrx1, Vps11, Ube4a, Mpzl3, Gm48840, Apoa1, Gm31816, Gm47160, Fdx1, Gm6981, Ddx10, Npat, Atm, Dmxl2, Hykk, Peak1, Neil1, Scamp2, ENSMUSG00000103486, Gm47271, Celf6, ENSMUSG00000088090, Uaca, Kif23, 2300009A05Rik,
Gm36033, ENSMUSG00000093239, Tipin, Dpp8, Parp16, ENSMUSG00000095892, Oaz2, Ciao2a, Aph1c, Gm17098, Mir3109, ENSMUSG00000111043, Mindy2, Lipc, Zfp280d, Gm27253, Nedd4, Gm28182, ENSMUSG00000111348, Tmod3, Eef1a1, Cd109, Sh3bgrl2, Gm48832, Gm37941,
4930524O08Rik, Morf4l1, Plscr4, ENSMUSG00000101209, ENSMUSG00000084911, Gm37113, Dzip1l, ENSMUSG00000100563, Slco2a1, Topbp1, Abhd14b, Rad54l2, Hyal2, Sema3f, Ip6k1, 4930535L15Rik, Amt, Gm23034, Pfkfb4, Gm38004, Shisa5, Cmtm6, ENSMUSG00000080636, Gm48038, Gm31410,
Xylb, Entpd3, Trak1, Cck, ENSMUSG00000092042, Cyp8b1, Gm47122, Ppp2r3d, Wdr13, ENSMUSG00000081308, Gm14506, Dock11, Lonrf3, Slc25a14, ENSMUSG00000089177, Mecp2, Emd, Rpl10, Gm22351, ENSMUSG00000080777, Pola1, Vsig4, Heph, Yipf6, Taf1,
ENSMUSG00000082729, Hdac8, Magt1, Vsig1, ENSMUSG00000081463, Gnl3l, Nbdy, ENSMUSG00000109128, Sat1, Acot9, Prdx4, Phka2, Gm15201, Ctps2, Asb11, Gm1720, Gm15726, Ddx3y, Atp6v1h, ENSMUSG00000104352, Pcmtd1, Vcpip1, Gm39590, Gm6195, Gm29663,
Gm29570, Gm37509, Gm28064, Mir30c-2, Gm27028, Fam135a, Gm37580, Lmbrd1, ENSMUSG00000081557, Ankrd39, ENSMUSG00000086064, Cracdl, Eif5b, Txndc9, Rev1, Gm16152, Gm37915, Gm28140, Pou3f3, Mrps9, Gpr45, Uxs1, Mettl21c, Gulp1, Col5a2,
Gm28906, ENSMUSG00000084817, Gm9496, Dnah7b, Gm28177, Gm5976, Inpp1, Ccdc150, Mars2, Ndufb3, Hycc2, Gm20257, Casp8, Fzd7, Sumo1, Gm26287, Bmpr2, Fam117b, Raph1, Cmklr2, Fzd5, Ikzf2, Gpbar1, Aamp, Pnkd,
Rnf25, Stk36, Ankzf1, Atg9a, Sgpp2, Gm19027, Ap1s3, Fam124b, Irs1, Mff, ENSMUSG00000097564, ENSMUSG00000113846, Gm29519, ENSMUSG00000079140, Gm18304, Gm16092, Gm7592, Gm55258, 9930111H07Rik, Gm28627, Ptma, Ugt1a8, Gm15372, Trpm8, 1700067G17Rik,
Sh3bp4, Prlh, Gm28199, Ramp1, Thap4, Atg4b, Gal3st2b, St8sia4, B230216N24Rik, ENSMUSG00000082431, Gm28404, ENSMUSG00000080729, Gm38212, Gm28466, Ralb, 3830432H09Rik, Gm38263, Gm38177, Nckap5, Mgat5, Gm37510, Ccnt2, 2900009J06Rik, Lct, Gm29427,
AA986860, Pigr, Gm37954, Pm20d1, Cdk18, Gm29629, Lemd1, ENSMUSG00000101549, F730311O21Rik, Plekha6, Cyb5r1, Klhl12, Gm37935, Rabif, Gm25612, Gm4258, ENSMUSG00000104145, ENSMUSG00000099808, Gm18553, Gm37655, Cdc73, ENSMUSG00000087627, Gm37671, Tsen15, Smg7,
Gm29529, ENSMUSG00000102961, Ralgps2, Gm37578, Tnr, Gm37731, Gm36975, Prrc2c, Fmo3, Gm37732, Gm37860, ENSMUSG00000105249, Gm37469, Gpa33, Gm20711, Nuf2, Uhmk1, 4930500M09Rik, Dedd, Pfdn2, Nit1, Nectin4, Tstd1, F11r, Pigm,
Dusp23, Cadm3, Ifi204, Ifi211, Chml, Gm36992, Gm37858, Adss2, Desi2, ENSMUSG00000096474, Tfb2m, Cnst, Itpkb, ENSMUSG00000055676, Lin9, Pycr2, Tmem63a, ENSMUSG00000085563, ENSMUSG00000089429, ENSMUSG00000102234, Gm37516, Gm34068, Gm37800, ENSMUSG00000103478, ENSMUSG00000103942,
Lyplal1, Gm37929, Gm37422, Ppp2r5a, Lpgat1, Sertad4, 4930503O07Rik, Plxna2, Gm37783, Gm37334, Gm37132, Cr2, Rmnd1, Dcph1, Fbxo5, Ppil4, Ginm1, Tab2, Utrn, Gm48546, Pex7, Ahi1, Gm33728, ENSMUSG00000112405, Gm5420,
Gm29323, ENSMUSG00000097107, Gm23839, Sgk1, Tbpl1, Rps12, Taar5, Taar7f, Enpp3, ENSMUSG00000098898, Hey2, Tpd52l1, Rsph4a, ENSMUSG00000111055, Gm16364, Rev3l, Traf3ip2os1, Gm25613, Amd1, Fig4, Ak9, Gm47473, Gm47099, Afg1l, Pdss2,
Gm9034, Atg5, Dcbld1, Gm36595, Ranbp2, Dnajb12, Spock2, Unc5b, Tspan15, Stox1, Gm47615, Gm7530, Ctnna3, Jmjd1c, Gm32515, ENSMUSG00000112566, Rsph14, Cabin1, Derl3, Dip2a, Ftcd, Pttg1ip, ENSMUSG00000112652, Tpgs1, Gzmm,
Polr2e, Fam174c, Pcsk4, Reep6, Atp8b3, Rexo1, Oaz1, Mir5615-2, Mir5615-1, Snord37, Dapk3, Tektip1, Smim44, Gm16104, AU041133, Gm47170, Nuak1, Gm47962, 4930463O16Rik, 1810014B01Rik, Gm16271, Gm48144, Utp20, Slc5a8, Ikbip,
Apaf1, ENSMUSG00000076238, Gm3523, Mir7688, Ntrn4it1, Gm16155, Gm29684, ENSMUSG00000089618, Gm47669, Gm48505, Mir3966, Tmtc3, Mir3059, Gm47142, Gm47143, Gm15666, Ccdc59, Mettl25, Acss3, Ptprq, Gm28592, Gm19005, Kcnc2, ENSMUSG00000111883, Tmem19,
Lgr5, Cpsf6, ENSMUSG00000096357, Gm33677, Hmga2, Gm38289, Gm48878, Gm36208, ENSMUSG00000112237, Slc16a7, Avil, ENSMUSG00000098057, Myo1a, Timeless, Stat2, Coq10a, Nabp2, Mmp19, Gm31793, ENSMUSG00000087111, Patz1, Tcn2, Gm11961, Zmat5, Uqcr10,
Nipsnap1, Ddx56, Snora9, Snhg15, Zpbp, C1d, ENSMUSG00000082797, Etaa1, ENSMUSG00000086468, Rab1a, Slc1a4, Peli1, ENSMUSG00000092626, B3gnt2, Commd1, Commd1b, Fam161a, Xpo1, Usp34, Eml6, Il9r, Kcnip1, 4930469K13Rik, ENSMUSG00000080749, Nudcd2,
Hmmr, Adra1b, ENSMUSG00000086686, Clint1, Timd2, Irgm1, Mgat1, Gfpt2, Gm12195, Cby3, Zfp354b, D930048N14Rik, ENSMUSG00000084744, Mir3061, Skp1, Vdac1, Gm25930, Leap2, Uqcrq, ENSMUSG00000082271, Csf2, Gpx3, Gm2a, G3bp1, Lypd8l,
2810021J22Rik, Guk1, ENSMUSG00000086536, Cops3, Drc3, ENSMUSG00000088956, Natd1, Slc47a2, ENSMUSG00000081455, Hs3st3b1, Gm12293, Zkscan6, Gm12298, Tmem220, Adprm, Sco1, ENSMUSG00000085348, Borcs6, Aloxe3, Kcnab3os, Mpdu1, Mir1934, Senp3, Tnfsf13os, Tnfsfm13,
Tnfsf12, Nlgn2, Tmem256, Asgr1, ENSMUSG00000093858, ENSMUSG00000082405, Mnt, Sgsm2, Srr, Ovca2, Tlcd2, Mir3971, Pitpna, Vps53, Dbil5, Gemin4, Abr, Phf12, Rpl23a, ENSMUSG00000065676, Bltp2, Tmem97, Nos2, Rab11fip4os1, Crlf3,
Adap2, Cct6b, Zfp830, Rffl, ENSMUSG00000084666, Tbx2, 2610027K06Rik, Cltc, ENSMUSG00000098641, ENSMUSG00000104896, Vezf1, Gm11496, Spag9, Tob1, ENSMUSG00000089404, Dlx4, Gm11520, Zfp652, 4833417C18Rik, ENSMUSG00000099107, ENSMUSG00000099133, Cbx1, Cdk5rap3, D030028A08Rik, Pnpo,
Sp2, Mir6927, Med1, Ppp1r1b, Mien1, Gm12352, Grb7, Lrrc3c, Krt20, Krtap9-21, Jup, Klhl11, Mir7116, Stat3, Coasy, Wnk4, Rpl27, Ifi35, Lsm12, Grn, Arhgap27, Kansl1, Cdc27, Myl4, ENSMUSG00000086222,
Limd2, ENSMUSG00000075480, Smarcd2, ENSMUSG00000081360, Gm11714, Gm11722, Prkca, Amz2, Slc16a6, Prkar1a, Kcnj2, Sox9, ENSMUSG00000020624, 1700092K14Rik, Btbd17, Nherf1, Mir3968, ENSMUSG00000085651, Tmem94, H3f3b, Acox1, Ten1, Exoc7, ENSMUSG00000098792, Jmjd6,
Mettl23, Tmc6, Lgals3bp, Engase, ENSMUSG00000086547, Gaa, Slc38a10, ENSMUSG00000085636, P4hb, Cbr2, Rab10os, Rab10, Gm48511, Fkbp1b, Gm48076, Rhob, Laptm4a, ENSMUSG00000097627, Mir3066, Gm22748, Gm19196, Kidins220, ENSMUSG00000113774, Fam110c, Gm32443,
Slc26a4, Bcap29, Prkar2b, Gm18025, Hdac9, 9130015A21Rik, Lsmem1, Gm17056, Strn3, Nubpl, ENSMUSG00000064663, ENSMUSG00000064489, ENSMUSG00000112412, Mettl28, Srp54a, Gm25917, Gm19990, ENSMUSG00000084793, ENSMUSG00000112911, Gm2649, Gm19176, 5830428M24Rik, ENSMUSG00000114005, Gm46355, L3hypdh,
Six1, Mnat1, Prkch, Gm47618, Gm47689, Wdr89, ENSMUSG00000112096, Plekhg3, Mir5135, Gm48231, Zfp36l1, ENSMUSG00000097729, ENSMUSG00000088158, Mir1843a, Scarna3b, Rbm25, Acot2, Acot1, Dnal1, Pnma1, Mideas, Abcd4, Isca2, Npc2, Gm17139,
Acyp1, Fos, Jdp2, Gm47863, Ttll5, Angel1, ENSMUSG00000113555, Irf2bpl, Gstz1, Gm8557, Nrxn3, 5430427M07Rik, Gm8378, Gm10433, Gm36756, Ddx24, Ifi27l2b, Serpina3k, ENSMUSG00000021101, Syne3, ENSMUSG00000088789, Mir3069, Atg2b, Gskip, Gm22205

Transcription factor: Foxa1 (forkhead box A1)
